Calcipotriol hydrate CTD 00002337
Homo sapiens, Enrichr library DSigDB

Set type: genes related to a drug: targets, kinase assay hits, perturbation signatures and literature links
Resource: http://tanlab.ucdenver.edu/DSigDB/DSigDBv1.0/

Genes (14):
- AR (androgen receptor)
- BECN1 (beclin 1)
- CYP24A1 (cytochrome P450 family 24 subfamily A member 1)
- ESR1 (estrogen receptor 1)
- FLG (filaggrin)
- HSPB1 (heat shock protein family B (small) member 1)
- IVL (involucrin)
- KRT10 (keratin 10)
- KRT16 (keratin 16)
- KRT17 (keratin 17)
- NFE2L2 (NFE2 like bZIP transcription factor 2)
- NR1H4 (nuclear receptor subfamily 1 group H member 4)
- TDP1 (tyrosyl-DNA phosphodiesterase 1)
- VDR (vitamin D receptor)
